Organism: Caenorhabditis elegans
Source: Alliance of Genome Resources disease annotations
Evidence codes: IEA electronic annotation

Associated genes (19):
- his-13 (Histone H3): implicated via orthology, IEA based on HHT1 (Sce), HHT2 (Sce)
- his-17 (Histone H3): implicated via orthology, IEA based on HHT1 (Sce), HHT2 (Sce)
- his-2 (Histone H3): implicated via orthology, IEA based on HHT1 (Sce), HHT2 (Sce)
- his-25 (Histone H3): implicated via orthology, IEA based on HHT1 (Sce), HHT2 (Sce)
- his-27 (Histone H3): implicated via orthology, IEA based on HHT1 (Sce), HHT2 (Sce)
- his-32 (Histone H3): implicated via orthology, IEA based on HHT1 (Sce), HHT2 (Sce)
- his-40 (Histone H3): implicated via orthology, IEA based on HHT1 (Sce), HHT2 (Sce)
- his-45 (Histone H3): implicated via orthology, IEA based on HHT1 (Sce), HHT2 (Sce)
- his-49 (Histone H3): implicated via orthology, IEA based on HHT1 (Sce), HHT2 (Sce)
- his-55 (Histone H3): implicated via orthology, IEA based on HHT1 (Sce), HHT2 (Sce)
- his-59 (Histone H3): implicated via orthology, IEA based on HHT1 (Sce), HHT2 (Sce)
- his-6 (Histone H3): implicated via orthology, IEA based on HHT1 (Sce), HHT2 (Sce)
- his-63 (Histone H3): implicated via orthology, IEA based on HHT1 (Sce), HHT2 (Sce)
- his-69 (Putative histone H3.3-like type 3): implicated via orthology, IEA based on HHT1 (Sce), HHT2 (Sce)
- his-70 (Histone H3.3-like type 1): implicated via orthology, IEA based on HHT1 (Sce), HHT2 (Sce)
- his-71 (Histone H3.3 type 1): implicated via orthology, IEA based on HHT1 (Sce), HHT2 (Sce)
- his-72 (Histone H3.3 type 2): implicated via orthology, IEA based on HHT1 (Sce), HHT2 (Sce)
- his-74 (Histone H3.3-like type 2): implicated via orthology, IEA based on HHT1 (Sce), HHT2 (Sce)
- his-9 (Histone H3): implicated via orthology, IEA based on HHT1 (Sce), HHT2 (Sce)

Disease: Bryant-Li-Bhoj neurodevelopmental syndrome
An autosomal dominant intellectual developmental disorder that is characterized by developmental delay / intellectual disability (typically in the severe range) and nonspecific craniofacial abnormalities.
Identifier: DOID:0051010
Parent terms: is a autosomal dominant intellectual developmental disorder
Child terms with annotated genes: Bryant-Li-Bhoj neurodevelopmental syndrome 1 (2); Bryant-Li-Bhoj neurodevelopmental syndrome 2 (2)
